# small prostate gland

Organism: Mus musculus
Source: Mouse Genome Informatics, Mammalian Phenotype annotations of single-gene genotypes

reduced size of the gland in males that secretes part of the seminiferous fluid

Genes whose perturbation gives this phenotype (11):
- Ar (androgen receptor): Ar<tm3.1(AR)Ska>/Y PMID:21383160
- Lhcgr (luteinizing hormone/choriogonadotropin receptor): Lhcgr<tm1Zmlei>/Lhcgr<tm1Zmlei> PMID:11145749
- Kiss1r (KISS1 receptor): Kiss1r<tm1.1Lex>/Kiss1r<tm1.1Lex> PMID:22067321
- Trim9 (tripartite motif-containing 9): Trim9<em1(IMPC)Ccpcz>/Trim9<em1(IMPC)Ccpcz>
- Lhb (luteinizing hormone beta): Lhb<tm1Kmr>/Lhb<tm1Kmr> PMID:15569941
- Ncoa1 (nuclear receptor coactivator 1): Ncoa1<tm1Bwo>/Ncoa1<tm1Bwo> PMID:9506940
- Star (steroidogenic acute regulatory protein): Star<tm1Klp>/Star<tm1Klp> PMID:10976923
- Lhx3 (LIM homeobox protein 3): Lhx3<tm1.1Sjr>/Lhx3<tm1.1Sjr> PMID:21149718
- Rln1 (relaxin 1): Rln1<tm1Wint>/Rln1<tm1Wint> PMID:12861045
- Egr1 (early growth response 1): Egr1<tm1Pch>/Egr1<tm1Pch> PMID:9440815
- Srd5a2 (steroid 5 alpha-reductase 2): Srd5a2<tm1Mahe>/Srd5a2<tm1Mahe> PMID:11606430

Further genes annotated to more specific terms (2):
- Psap (prosaposin)
- Ube3a (ubiquitin protein ligase E3A)

Identifier: MP:0002774
Synonyms: decreased prostate gland size
Parent terms: is a abnormal prostate gland size
Child terms with annotated genes: decreased prostate gland weight (4); prostate gland hypoplasia (2)
